Set: Postmenopausal Frontal Fibrosing Alopecia
Species: Homo sapiens
Database: Harmonizome dataset DisGeNET Gene-Disease Associations
Link: https://www.disgenet.org/browser/0/1/0/C1274700
Set type: disease
Association: gene-disease associations curated from genetic association studies
Measurement: genetic association by data aggregation from genome-wide association and other genetic association studies

Genes (10):
CYP1B1, CYP21A2, HLA-A, HLA-B, MTOR, PLXNA2, PPARG, SEMA4B, ST3GAL1, TAC1
